# LAN-5_cell

Organism: Homo sapiens
Source: Enrichr library Jensen TISSUES
Set type: genes or proteins expressed in a tissue or cell type
Resource: http://tissues.jensenlab.org/

Genes (13):
NMD3 HOXC8 HOXD8 PPT1 NME3 UGT8 MYBL2 DOCK11 HOXC6 MYCN HOXD9 HOXD1 HOXD4
